Transcription factor: NOBOX (NOBOX oogenesis homeobox)
Species: Homo sapiens
Database: ChEA3 tissue library, innate immunity
Content: genes co-expressed with the factor in samples of this tissue

Co-expressed genes (300):
PRAMEF18, EXTL2P1, CLUHP11, CH17-60O17.4, OR10Q2P, RP11-678B3.1, RP11-782E2.2, OR51B8P, AC114812.5, RP11-290L1.6, RP11-21I4.2, VN1R71P, MTND5P20, PKP3, RP11-707M1.7, RP5-831C21.1, HIGD1AP3, CTB-23I7.2, RP11-144C9.1, PTH2, CLDN5, RP4-551E13.2, RP11-133N21.12, SMARCE1P7, RP11-212F11.1,
HSBP1P1, EEF1A1P37, RP11-146E13.5, RP11-325K19.3, GJE1, RPL21P24, AL121578.5, WBP1LP1, PRSS56, PRSS59P, ECRG4, RP11-237P21.1, CTD-2345H1.1, KLK6, SNRPCP8, MB, RP11-268I9.1, OR5D3, MBD3L4, RP11-589M2.1, OR4A8, RP11-278I4.1, MTND5P31, OR2H1, RP11-496I2.5,
OR2T11, DUXAP6, RP11-508N22.11, REXO1L5P, HCG19P, RP11-699A7.1, OR10G4, RP11-626I20.2, RP11-844P9.4, RP11-69H14.9, FAM166AP2, LA16C-4G1.4, FAM166AP1, AC013269.5, OR1P1, SLC25A18P1, MTND3P21, CCL1, NDFIP2, IGHVII-22-1, FMO10P, NBEAP3, SNX18P24, VN2R1P, KRTAP4-9,
RP11-707M1.9, RP11-158C21.2, RP11-132E11.3, OR4U1P, OR7E19P, SPACA5B, RP11-351E7.2, IGKV2D-19, UGT1A11P, DEFB114, KLK12, IL9R, OTOP3, CYP4F10P, RFPL4AP1, POPDC3, PDLIM1P2, HMGN2P47, RP11-388E23.4, KRTAP15-1, RP11-813B8.1, RP11-155G15.3, OR13C8, RP11-107C16.2, RP11-270B14.1,
SIGLEC21P, RP11-157E21.2, CTD-3187F8.7, RP11-384D10.1, FBP2P1, RP11-467M13.3, OR4K14, RP11-1081K18.1, SIAE, TSC22D1, COL10A1, CTD-2342I9.1, RP11-636N17.1, AC018865.11, KRT18P43, SOCS2P2, PRAMEF27, RP11-583F24.5, AC007557.5, RP11-738O11.12, RP11-384L8.2, NUP58P1, RP11-7G12.2, COX6CP4, RP11-145O15.2,
PRSS3P5, KRTAP13-1, KRT18P50, OR10J9P, MAS1LP2, DNAJC19P1, RP5-891H21.1, AC171558.2, IGKV1OR-3, DUX4L13, KRT80, DNM1P32, RP11-756P10.1, DUXAP8, RP11-1292F20.1, HSPE1P16, RPL23AP76, AC005255.5, RP1-37N7.6, SCGB1C1, AC008069.2, RP11-1348G14.6, OR5BQ1P, GOLGA8O, PRSS35,
CIMAP1C, RP11-228G3.1, CTD-2587H24.4, OR5W2, RP11-506K19.2, SDHDP1, RP5-1115A15.2, RP3-455E7.1, LL22NC03-84E4.8, USP17L18, DUSP12P1, SPRY2, SMIM2, AC018641.7, RP11-440E5.1, AC074033.1, CTSW, RP11-550I24.3, AC100821.1, PNLIP, CTD-2557P19.4, ZNF735, ALPI, PCNAP4, CTD-2272G21.3,
AC007389.1, OR4A41P, H3-4, PKNOX2, OR5BR1P, OR2A14, RP11-383J24.2, RP11-1J11.1, OR10J8P, RP5-879K22.1, GKN2, RP11-2A1.1, RP1-20N2.7, AC114812.10, UGDH, RP11-12D5.3, CTD-2183H9.3, RNY4P13, MICAL2, AVP, RP11-132M7.2, SOD1P2, USP17L17, RP11-447G11.1, MC3R,
RP11-738O11.9, RP11-812E19.14, RP11-91P24.1, RARG, CTC-559E9.2, DEFB103A, ALOX5AP, TOMM22P3, RP11-322L17.1, HINT3, RP11-569A2.2, PAQR5, GRPEL2P1, MTND4P6, PTCH2, TNNC1, PHB1P18, RP11-1081L13.3, RPL35AP12, GYG1P1, UGT2B26P, MTRNR2L6, RHOT1P2, RP11-571E6.1, OR6J1,
SERTM2, OR52I1, RPL21P41, RP11-368M16.5, ARHGAP36, CDK5RAP2, GNG11, RP3-453I5.2, MTND4P23, PLEKHF1, NUTF2P8, ATP5F1AP8, ALPG, RP11-753G20.2, LLNLF-136C3.1, DEFB103B, IGLV3-13, RP11-500M10.1, TRBV27, MTCO3P17, SUMO1P1, RP13-225O21.5, NCAPD2P1, AC004074.4, LL0XNC01-73E8.1,
SEC14L2, CNN2P7, MTRNR2L10, MTRNR2L8, FAM90A12, SPATA31E2P, MTCL1P1, PARD6B, MINPP1, YIPF5, OR5H2, GPRC5C, RP5-1050K3.3, ASF1A, NTF4, OR1S2, RP11-294C11.1, KRTAP4-12, RPL5P33, RP11-461O14.3, AC007908.1, MTUS1, AGGF1P4, TMIGD3, USP17L20,
TOM1L1, MTND1P26, CSNK1A1, PSMC4, THUMPD3P1, FAM90A27P, CPA1, FRG2HP, FGG, STAR, LRTM2, FGB, LOC401913, ECEL1, AC011513.3, GPR152, CGB1, AC006116.14, SDR42E1P5, BZW1, LL22NC03-30E12.11, SPDYE12, RP11-322E11.6, RPL7P16, EIF4E2P1
